Organism: Drosophila melanogaster
Source: Gene Ontology annotations
Aspect: cellular component
Evidence codes: IBA biological aspect of ancestor; IDA direct assay; IEA electronic annotation; IPI physical interaction

Genes annotated directly (4):
- Psf2 (Partner of Sld Five 2): part of, IDA PMID:16798881; IPI PMID:21378962; IBA; IEA
- Sld5 (Sld5): part of, IDA PMID:16798881; IPI PMID:21378962; IBA; IEA
- Psf3 (Partner of Sld Five 3): part of, IDA PMID:16798881; IPI PMID:21378962; IBA; IEA
- Psf1 (Partner of Sld Five 1): part of, IDA PMID:16798881; IPI PMID:21378962; IEA; IBA

GO term: GINS complex
A heterotetrameric protein complex that associates with replication origins, where it is required for the initiation of DNA replication, and with replication forks.
Identifier: GO:0000811
Synonyms: Go, Ichi, Ni and San complex
Parent terms: is a DNA replication preinitiation complex; part of nuclear chromosome
